Gene list: Eicosanoyl-CoA
Species: Homo sapiens
Database: Harmonizome dataset HMDB Metabolites of Enzymes
Link: http://www.hmdb.ca/metabolites/HMDB04258
Set type: metabolite
Association: protein-metabolite associations by manual literature curation
Measurement: association by literature curation

Genes (102):
LIPC, AASDH, ECI2, PPARD, FAR2, ACSM4, LPCAT4, ACSL6, GLYATL2, ACAA2, ACADL, GCDH, FABP3, ACBD5, DGAT1, ACADVL, ACOX1, AGPAT4, GPAT3, LCLAT1, HADHB, ALDH6A1, ACOT8, ACOT7, ACAD11,
ACSM1, ACBD4, ACSM3, DGAT2L6, FABP2, SOAT1, SLC27A1, AWAT2, ACSM2B, ACOXL, ACSBG1, PPARG, FAR1, ACADM, GPAT2, AGPAT1, ACSL4, AGPAT2, GPAM, MOGAT1, DGAT2, ACOT9, BRD1, DBT, NUDT7,
GLYATL1, LPCAT3, ACSM2A, GLYAT, PECR, ACSL5, PPARA, BAAT, ACBD3, ACSM6, ACAA1, LPCAT1, ACSL3, SLC27A2, ACAD10, SLC27A4, ACOX3, ACSF2, ACSF3, TRMO, ACSL1, BCKDHB, DBI, ACAD8, ACAD9,
ACSBG2, ACOT2, SLC27A3, MECR, ACSM5, SOAT2, MOGAT2, AWAT1, MOGAT3, GNPAT, BCKDHA, SCD, GPAT4, ACADS, ACBD7, SLC27A5, AGPAT5, AGPAT3, ACOT1, ACOT11, NUDT19, ACBD6, ACADSB, HADHA, ACOX2,
ACOT4, IVD
